# regulation of cardiac muscle contraction by calcium ion signaling

Organism: Bos taurus
Source: Gene Ontology annotations
Aspect: biological process
Evidence codes: IEA electronic annotation

Any process that modulates the frequency, rate or extent of cardiac muscle contraction by changing the calcium ion signals that trigger contraction.

Genes annotated directly: involved in, IEA (5):
ANK2, TNNI3, ATP1B1, SLC9A1, RYR2

Further genes annotated to more specific terms (5):
- LOC783879 (glutathione S-transferase mu 1)
- CALM2 (calmodulin 2)
- LOC112445968 (peptidyl-prolyl cis-trans isomerase FKBP1A-like)
- FKBP1B (FKBP prolyl isomerase 1B)
- FKBP1A (FKBP prolyl isomerase 1A)

Identifier: GO:0010882
Synonyms: regulation of cardiac muscle contraction by calcium ion signalling
Parent terms: is a calcium-mediated signaling; is a regulation of cardiac muscle contraction
Child terms with annotated genes: regulation of cardiac muscle contraction by regulation of the release of sequestered calcium ion (7)
